Organism: Caenorhabditis elegans
Source: WormEnrichr library GO Biological Process GeneRIF Predicted zscore
Set type: genes predicted for the term from their co-expression with genes already linked to it

Genes (200):
eri-1, mes-4, mys-2, C08F8.3, Y48G1C.8, smgl-2, pfs-2, C50F2.2, set-21, drp-1, pup-2, imb-3, lex-1, sumv-1, dscc-1, mbtr-1, ZK524.4, nop-1, pgap-1, Y50D7A.8, mex-5, dpy-28, pqn-59, unc-71, C49F5.6,
ani-1, C50B6.3, cpb-3, tag-266, mat-1, npp-5, snpc-4, B0205.9, aptf-3, ulp-2, isw-1, gldr-2, npp-21, act-2, hsr-9, spt-16, K09E3.7, picc-1, tftc-3, sin-3, mre-11, mcm-3, npp-7, F26F2.7, nasp-2,
sur-2, pole-1, gla-3, mcm-4, D1044.6, maco-1, zyg-12, mcd-1, nhl-2, athp-2, mtm-3, ddx-17, F45F2.10, athp-1, citk-2, ubq-1, ifet-1, him-17, mcm-2, dgk-4, F12F6.1, mep-1, wee-1.3, crml-1, pcn-1,
ergo-1, dnsn-1, rif-1.1, xpo-1, dock-11, lmn-1, gon-4, let-711, mcm-7, Y79H2A.3, top-2, ztf-20, pold-1, imb-2, mip-2, gldi-3, F33E11.3, T07C4.3, spr-5, clk-2, tbcd-1, meg-4, gsox-1, F56C9.10, ints-2,
apr-1, rcor-1, patr-1, hmp-2, Y24F12A.1, smk-1, npp-9, tbg-1, tim-1, zyg-9, icp-1, tlk-1, npp-8, apc-1, nfi-1, sqv-5, orc-1, drsh-1, sup-17, gld-3, F19B10.5, nefr-1, orc-4, C41D11.3, T16G12.6,
dut-1, rgr-1, trcs-2, smc-4, nos-3, npp-6, samp-1, mes-1, meg-2, ari-1.4, B0511.12, zen-4, smc-3, brf-1, hrpf-2, jmjd-2, meg-1, cdt-2, rnr-1, dna-2, lag-1, hira-1, efl-1, par-3, npp-10,
aph-1, cfp-1, unc-40, cnk-1, Y119C1A.1, hrpu-1, scc-1, inpp-4B, bltp-2, lem-4, him-1, Y77E11A.7, wdr-5.3, srgp-1, gei-6, paa-1, cyk-4, ubr-5, gon-14, pqe-1, kin-4, npp-14, F41H10.3, tba-1, dnj-5,
emb-5, pash-1, F46B6.5, npp-3, glp-1, duo-3, pig-1, ced-3, hcf-1, cdc-25.1, hda-1, lin-36, vab-1, spt-5, ntl-2.2, sftb-1, C32D5.10, mex-1, plk-1, zif-1, prp-8, ints-7, mcm-10, dsh-2, hcp-1

Set: RNA catabolic process (GO:0006401)
